Organism: Caenorhabditis elegans
Source: WormBase phenotype annotations

Genes whose perturbation gives this phenotype (2):
- aha-1 (Aryl hydrocarbon receptor nuclear translocator homolog): (allele) WBPaper00042557
- ahr-1 (Aryl hydrocarbon receptor protein 1): (allele) WBPaper00042557

Phenotype: neurite connectivity defective
An effective connection between reciprocal target neurons is not established properly.
Identifier: WBPhenotype:0002261
Parent terms: is a nervous system development variant
